# L-2-hydroxyglutaric aciduria

Organism: Homo sapiens
Source: Enrichr library Rare Diseases AutoRIF Gene Lists
Set type: genes associated with a disease
Resource: https://amp.pharm.mssm.edu/geneshot/

Genes (22):
CBL CARS1 L2HGDH SLC25A1 NKX2-1 INS D2HGDH HGS SLC25A4 KRAS C6 IDH1 HIF1A APP IDH2 SNAP29 CIC GFAP TUBA8 PTPN11 HGSNAT EGFR
